microRNA set: negative regulation of chondrocyte differentiation (GO:0032331)
Species: Homo sapiens
Database: miEAA, GO Annotations indirect mature

microRNAs (170):
hsa-let-7a-3p, hsa-let-7b-3p, hsa-let-7b-5p, hsa-let-7c-5p, hsa-let-7d-5p, hsa-let-7f-1-3p, hsa-let-7f-5p, hsa-let-7g-5p, hsa-miR-1-3p, hsa-miR-100-3p, hsa-miR-101-3p, hsa-miR-101-5p, hsa-miR-105-5p, hsa-miR-1202, hsa-miR-1238-3p, hsa-miR-124-3p, hsa-miR-1247-5p, hsa-miR-128-3p, hsa-miR-1283, hsa-miR-130a-3p, hsa-miR-130b-5p, hsa-miR-132-3p, hsa-miR-1323, hsa-miR-1343-3p, hsa-miR-135b-5p,
hsa-miR-136-5p, hsa-miR-138-5p, hsa-miR-140-5p, hsa-miR-142-3p, hsa-miR-145-5p, hsa-miR-148b-3p, hsa-miR-181a-5p, hsa-miR-181c-5p, hsa-miR-182-5p, hsa-miR-183-5p, hsa-miR-193b-3p, hsa-miR-199a-5p, hsa-miR-202-5p, hsa-miR-203a-3p, hsa-miR-204-3p, hsa-miR-204-5p, hsa-miR-206, hsa-miR-20a-5p, hsa-miR-21-5p, hsa-miR-211-5p, hsa-miR-216a-3p, hsa-miR-218-5p, hsa-miR-23a-3p, hsa-miR-2681-5p, hsa-miR-26b-5p,
hsa-miR-27a-3p, hsa-miR-27a-5p, hsa-miR-27b-3p, hsa-miR-300, hsa-miR-30c-5p, hsa-miR-3153, hsa-miR-3156-5p, hsa-miR-3194-3p, hsa-miR-3194-5p, hsa-miR-320a-3p, hsa-miR-329-3p, hsa-miR-335-5p, hsa-miR-338-3p, hsa-miR-338-5p, hsa-miR-33a-5p, hsa-miR-34a-5p, hsa-miR-3529-5p, hsa-miR-362-3p, hsa-miR-3681-3p, hsa-miR-3714, hsa-miR-371a-5p, hsa-miR-376c-3p, hsa-miR-379-5p, hsa-miR-381-3p, hsa-miR-3910,
hsa-miR-3927-3p, hsa-miR-3941, hsa-miR-3972, hsa-miR-4287, hsa-miR-4480, hsa-miR-4643, hsa-miR-4646-5p, hsa-miR-4659a-3p, hsa-miR-4659b-3p, hsa-miR-466, hsa-miR-4666a-3p, hsa-miR-4668-5p, hsa-miR-4685-3p, hsa-miR-4691-5p, hsa-miR-4719, hsa-miR-4762-5p, hsa-miR-4778-3p, hsa-miR-4789-3p, hsa-miR-4789-5p, hsa-miR-4793-5p, hsa-miR-489-3p, hsa-miR-490-3p, hsa-miR-495-3p, hsa-miR-497-3p, hsa-miR-5003-5p,
hsa-miR-506-3p, hsa-miR-511-3p, hsa-miR-513b-5p, hsa-miR-515-5p, hsa-miR-5196-3p, hsa-miR-519e-5p, hsa-miR-524-5p, hsa-miR-545-3p, hsa-miR-548aa, hsa-miR-548ac, hsa-miR-548ae-3p, hsa-miR-548ah-3p, hsa-miR-548aj-3p, hsa-miR-548am-3p, hsa-miR-548ap-3p, hsa-miR-548aq-3p, hsa-miR-548bb-3p, hsa-miR-548c-3p, hsa-miR-548d-3p, hsa-miR-548h-3p, hsa-miR-548j-3p, hsa-miR-548o-3p, hsa-miR-548t-3p, hsa-miR-548x-3p, hsa-miR-548z,
hsa-miR-5582-3p, hsa-miR-5691, hsa-miR-5701, hsa-miR-582-5p, hsa-miR-591, hsa-miR-592, hsa-miR-603, hsa-miR-630, hsa-miR-6502-3p, hsa-miR-670-3p, hsa-miR-6715a-3p, hsa-miR-6715b-3p, hsa-miR-6729-3p, hsa-miR-6733-5p, hsa-miR-6739-5p, hsa-miR-6740-5p, hsa-miR-6742-3p, hsa-miR-6749-3p, hsa-miR-6783-3p, hsa-miR-6792-3p, hsa-miR-6793-3p, hsa-miR-6795-3p, hsa-miR-6805-3p, hsa-miR-6826-3p, hsa-miR-6826-5p,
hsa-miR-6831-5p, hsa-miR-6832-3p, hsa-miR-6852-5p, hsa-miR-6865-3p, hsa-miR-6870-3p, hsa-miR-6872-3p, hsa-miR-6875-3p, hsa-miR-6884-3p, hsa-miR-6887-3p, hsa-miR-6888-3p, hsa-miR-7-5p, hsa-miR-8063, hsa-miR-8083, hsa-miR-8485, hsa-miR-9-5p, hsa-miR-939-3p, hsa-miR-942-5p, hsa-miR-96-5p, hsa-miR-98-3p, hsa-miR-98-5p
